Gene list: FGFR3+ AQP1+ Layer 1-6 Astrocyte CL0000127
Species: Homo sapiens
Database: Enrichr library Azimuth Cell Types 2021
Set type: marker genes of a cell type
Resource: https://azimuth.hubmapconsortium.org/

Genes (9):
GJA1, TNC, AQP1, FGFR3, GFAP, LINC00609, ANGPTL4, RASL12, ADAMTSL3
